Lithobates sevosus: curated Gene Ontology annotations
Source: UniProt-GOA
Evidence codes: IDA direct assay

extracellular region (cellular component, GO:0005576)
- P85057 (Ranatuerin-2SEa): located in, IDA PMID:16386333
- P85056 (Brevinin-1SE): located in, IDA PMID:16386333
- P84815 (Peptide tyrosine arginine): located in, IDA PMID:15808903
- P85059 (Esculentin-1SEa): located in, IDA PMID:16386333
- P85053 (Ranatuerin-2SEc): located in, IDA PMID:16386333
- P85055 (Esculentin-2SE): located in, IDA PMID:16386333
- P85058 (Ranatuerin-2SEb): located in, IDA PMID:16386333
- P85054 (Esculentin-1SEb): located in, IDA PMID:16386333

defense response to Gram-negative bacterium (biological process, GO:0050829)
- P85057: involved in, IDA PMID:16386333
- P85056: involved in, IDA PMID:16386333
- P85059: involved in, IDA PMID:16386333
- P85053: involved in, IDA PMID:16386333
- P85055: involved in, IDA PMID:16386333
- P85058: involved in, IDA PMID:16386333
- P85054: involved in, IDA PMID:16386333

defense response to Gram-positive bacterium (biological process, GO:0050830)
- P85057: involved in, IDA PMID:16386333
- P85056: involved in, IDA PMID:16386333
- P85059: involved in, IDA PMID:16386333
- P85053: involved in, IDA PMID:16386333
- P85055: involved in, IDA PMID:16386333
- P85058: involved in, IDA PMID:16386333
- P85054: involved in, IDA PMID:16386333

histamine secretion by mast cell (biological process, GO:0002553)
- P85057: involved in, IDA PMID:16386333
- P85056: involved in, IDA PMID:16386333
- P85059: involved in, IDA PMID:16386333
- P85053: involved in, IDA PMID:16386333
- P85055: involved in, IDA PMID:16386333
- P85058: involved in, IDA PMID:16386333
- P85054: involved in, IDA PMID:16386333

positive regulation of inflammatory response (biological process, GO:0050729)
- P84815: involved in, IDA PMID:15808903

positive regulation of mast cell degranulation (biological process, GO:0043306)
- P85057: involved in, IDA PMID:16386333
- P85056: involved in, IDA PMID:16386333
- P85059: involved in, IDA PMID:16386333
- P85053: involved in, IDA PMID:16386333
- P85055: involved in, IDA PMID:16386333
- P85058: involved in, IDA PMID:16386333
- P85054: involved in, IDA PMID:16386333
